Organism: Homo sapiens
Source: Harmonizome
Protein domains predicted for gene products based on sequence similarity to known domain signatures

PNRC1, PNRC2 (Proline-rich nuclear receptor coactivator 1/2)
FGF21 (Fibroblast growth factor 21)
ERCC5, EXO1, FEN1 (XPG conserved site)
TMEM134, TMEM230 (Protein of unknown function DUF872, transmembrane)
SPACA7 (Sperm acrosome-associated protein 7)
ADCYAP1, GCG, GHRH, GIP, SCT, VIP (Glucagon/GIP/secretin/VIP)
ECSCR (Endothelial cell-specific chemotaxis regulator)
RPA3 (Replication factor A protein 3)
ELP5 (Elongator complex protein 5)
RNASEH2C (Ribonuclease H2, subunit C)
HNRNPU (Heterogeneous nuclear ribonucleoprotein U)
CENPA, H3-3A, H3-5, H3C1, H3C14, H3-4 (Histone H3/CENP-A)
AMH (Muellerian-inhibiting factor)
NSF, VCP (CDC48, domain 2)
TREH (Glycoside hydrolase, family 37)
SEC11A, SEC11C (Peptidase S26B, eukaryotic signal peptidase)
LCN2 (Neutrophil gelatinase-associated lipocalin)
CABLES1, CABLES2 (CDK5 and ABL1 enzyme substrate 1/2)
F8 (Coagulation factor 8)
PSMF1 (PI31 proteasome regulator)
FRA10AC1 (Folate-sensitive fragile site protein Fra10Ac1)
MAP10 (Microtubule-associated protein 10)
OSGEP (Peptidase M22, conserved site)
ALDH1L2, FASN, NDUFAB1 (Phosphopantetheine attachment site)
C9orf78 (Hepatocellular carcinoma-associated antigen 59)
HRK (Activator of apoptosis harakiri)
KCNA5 (Potassium channel, voltage dependent, Kv1.5)
TMEM115 (Protein of unknown function DUF1751, integral membrane, eukaryotic)
COPS2, PCID2, PSMD11, PSMD3 (PCI/PINT associated module)
TTR (Transthyretin, thyroxine binding site)

Collection: InterPro Predicted Protein Domain Annotations
